# protein binding

Organism: Sus scrofa
Source: Gene Ontology annotations
Aspect: molecular function
Further genes annotated only to more specific terms: 5024
Evidence codes: IPI physical interaction; ISS sequence or structural similarity

Binding to a protein.

Genes annotated directly (67):
- KCNMA1 (potassium calcium-activated channel subfamily M alpha 1): enables, IPI with TRPV4, TRPC1 (occurs in vascular associated smooth muscle cell) PMID:25139746; IPI with TRPC1, UniProtKB:F1RIT1 (occurs in vascular associated smooth muscle cell) PMID:25139746
- CFAP45 (cilia and flagella associated protein 45): enables, IPI with ENKUR (occurs in epithelium of trachea) PMID:33139725; IPI with UniProtKB:F1SC07 PMID:33139725; IPI with CFAP52 (occurs in epithelium of trachea) PMID:33139725
- PLCG1 (phospholipase C gamma 1): enables, IPI with UniProtKB:P22681 PMID:17372230
- P02554: enables, IPI with UniProtKB:P0DJJ3 PMID:17626015; IPI with UniProtKB:Q8VD37 PMID:17626015
- DNAH11 (dynein axonemal heavy chain 11): enables, IPI with CFAP45 PMID:33139725
- NFKBIA (NFKB inhibitor alpha): enables, IPI with UniProtKB:P21530-PRO_0000038062 PMID:18632959
- PIK3R5 (phosphoinositide-3-kinase regulatory subunit 5): enables, IPI with UniProtKB:P48736 (occurs in cytosol) PMID:12507995
- RPL11 (ribosomal protein L11): enables, IPI with UniProtKB:F0QRW4 PMID:25085536
- SUCLG2 (succinate-CoA ligase GDP-forming subunit beta): enables, IPI with SUCLG1 PMID:10873456
- ATP2A2 (ATPase sarcoplasmic/endoplasmic reticulum Ca2+ transporting 2): enables, IPI with UniProtKB:P27824 PMID:20528919; IPI with UniProtKB:P41143 PMID:20528919
- CREBBP (CREB binding protein): enables, IPI with IRF3 PMID:27334592
- PPP1R14A (protein phosphatase 1 regulatory inhibitor subunit 14A): enables, IPI with UniProtKB:O14974 PMID:18073109
- ATP4A (ATPase H+/K+ transporting subunit alpha): enables, IPI with ATP4B PMID:29618813
- PRKAR2A (protein kinase cAMP-dependent type II regulatory subunit alpha): enables, IPI with AKAP1 PMID:23426434
- NECTIN1 (nectin cell adhesion molecule 1): enables, IPI with UniProtKB:G3G922 PMID:11277703; IPI with UniProtKB:G3G922, UniProtKB:Q69091 PMID:11277703; IPI with UniProtKB:Q69091 PMID:11277703
- VWF (von Willebrand factor): enables, ISS
- ILF2 (interleukin enhancer binding factor 2): enables, IPI with UniProtKB:A0FJB3 (occurs in host cell cytoplasm) PMID:28222748; IPI with UniProtKB:A6YQT5 (occurs in host cell cytoplasm) PMID:28693575; IPI with UniProtKB:X5D6G5 (occurs in host cell cytoplasm) PMID:28693575
- HAX1 (HCLS1 associated protein X-1): enables, IPI with UniProtKB:Q68871 (occurs in perinuclear region of cytoplasm; occurs in endoplasmic reticulum) PMID:20631090
- ATP1B1 (ATPase Na+/K+ transporting subunit beta 1): enables, IPI with ATP1A1 (occurs in kidney outer medulla cell; occurs in renal medulla) PMID:18075585; IPI with ATP1A1 PMID:18075585; IPI with ATP1A1 PMID:19542013; IPI with ATP1A1 PMID:24089211
- ENKUR (enkurin, TRPC channel interacting protein): enables, IPI with CFAP45 (occurs in epithelium of trachea) PMID:33139725
- TUBB (tubulin beta class I): enables, IPI with UniProtKB:O75381 PMID:21525035
- SDHB (succinate dehydrogenase complex iron sulfur subunit B): enables, IPI with SDHA PMID:15989954
- B4GALT5 (beta-1,4-galactosyltransferase 5): enables, IPI with UniProtKB:Q04569 PMID:29546034
- ACTB (actin beta): enables, IPI with UniProtKB:Q5U8X5 (occurs in host cell cytoplasm) PMID:24184320; IPI with UniProtKB:Q05G10 PMID:25344885; IPI with UniProtKB:Q05G10 (occurs in host cell surface) PMID:25344885
- ATP1A1 (ATPase Na+/K+ transporting subunit alpha 1): enables, IPI with UniProtKB:I3LMB3 (occurs in heart; occurs in sarcolemma) PMID:15563542; IPI with ATP1B1 (occurs in kidney outer medulla cell; occurs in renal medulla) PMID:18075585; IPI with ATP1B1 PMID:18075585; IPI with FXYD2 (occurs in kidney outer medulla cell; occurs in renal medulla) PMID:18075585; 2 more
- MYO6 (myosin VI): enables, IPI with UniProtKB:P98082-1 PMID:19805065; IPI with UniProtKB:Q96CV9 PMID:19805065
- CTSH (cathepsin H): enables, IPI with UniProtKB:O76096 (part of lysosomal protein catabolic process; occurs in promonocyte) PMID:15752368
- HBB (hemoglobin, beta): enables, IPI with UniProtKB:Q5U8X5 (occurs in host cell cytoplasm) PMID:23487454
- TGFB1 (transforming growth factor beta 1): enables, IPI with UniProtKB:P37173 PMID:16530041; IPI with UniProtKB:Q99K41 PMID:16530041; IPI with ITGAV PMID:19920116; IPI with UniProtKB:P37023 PMID:8242742; 1 more
- AMELX (amelogenin X-linked): enables, IPI with AMBN PMID:33424645
- DNAI1 (dynein axonemal intermediate chain 1): enables, IPI with CFAP52 (part of epithelium of trachea) PMID:33139725
- LDB1 (LIM domain binding 1): enables, IPI with LHX2 PMID:17005264
- UBQLN1 (ubiquilin 1): enables, IPI with UniProtKB:P21530-PRO_0000038063 PMID:25010283
- AMBN (ameloblastin): enables, IPI with AMELX PMID:33424645
- DRC10 (dynein regulatory complex subunit 10): enables, IPI with CFAP52 (part of epithelium of trachea) PMID:33139725
- CEBPA (CCAAT enhancer binding protein alpha): enables, IPI with SIRT1 PMID:23951196; IPI with AKT2 PMID:23951196
- ATP4B (ATPase H+/K+ transporting subunit beta): enables, IPI with ATP4A PMID:29618813
- ANKRD1 (ankyrin repeat domain 1): enables, IPI with UniProtKB:O18934 PMID:15698842
- SIGLEC1 (sialic acid binding Ig like lectin 1): enables, IPI with UniProtKB:Q04569 PMID:20084110; IPI with UniProtKB:D6P3F7 PMID:24351868
- BAG6 (BAG cochaperone 6): enables, IPI with UniProtKB:Q04561-PRO_0000036687 PMID:24901321
- PCNA (proliferating cell nuclear antigen): enables, IPI with UniProtKB:A0FJB3 PMID:28222748
- SUCLG1 (succinate-CoA ligase GDP/ADP-forming subunit alpha): enables, IPI with UniProtKB:P53590 PMID:10873456
- LRP2 (LDL receptor related protein 2): enables, IPI with UniProtKB:Q62226 PMID:11964399
- VIM (vimentin): enables, IPI with UniProtKB:P05991 PMID:25533531
- STK11 (serine/threonine kinase 11): enables, IPI with SIRT1 PMID:20203304
- CELA1 (chymotrypsin like elastase 1): enables, IPI with UniProtKB:P01009 PMID:16321984
- HBA: enables, IPI with UniProtKB:P03129 PMID:12072504
- NEFL (neurofilament light chain): enables, ISS
- HINT1 (histidine triad nucleotide binding protein 1): enables, IPI with UniProtKB:P21530-PRO_0000038063 PMID:25010283
- PDZD11 (PDZ domain containing 11): enables, ISS
- ACR (acrosin): enables, IPI with ACRBP PMID:15955892; IPI with ACRBP PMID:8144514
- CLU (clusterin): enables, IPI with UniProtKB:F0QRW4 PMID:25085536
- PROP1 (PROP paired-like homeobox 1): enables, IPI with MGI:MGI:96071 PMID:19879326
- AK8 (adenylate kinase 8): enables, IPI with CFAP52 (part of epithelium of trachea) PMID:33139725
- GHR (growth hormone receptor): enables, IPI with UniProtKB:P42230 PMID:8702683
- OLR1 (oxidized low density lipoprotein receptor 1): enables, IPI with UniProtKB:P02741 PMID:24141169
- CASQ2 (calsequestrin 2): enables, IPI with ANKRD1 PMID:15698842
- CASP3 (caspase 3): enables, IPI with SIRT1 (has input camptothecin) PMID:23313858
- ANXA2 (annexin A2): enables, IPI with UniProtKB:P19712-PRO_0000038060 PMID:25593157; IPI with UniProtKB:Q9YS30 (occurs in host cell cytoplasm) PMID:25701745
- TRPV4 (transient receptor potential cation channel subfamily V member 4): enables, IPI with TRPC1, KCNMA1 (occurs in vascular associated smooth muscle cell) PMID:25139746
- SDHD (succinate dehydrogenase complex subunit D): enables, IPI with SDHC PMID:15989954
- SUMO1 (small ubiquitin like modifier 1): enables, IPI with UniProtKB:P21530-PRO_0000038063 PMID:20800867; IPI with UniProtKB:P21530-PRO_0000038063 PMID:25010283
- SDHA (succinate dehydrogenase complex flavoprotein subunit A): enables, IPI with SDHB PMID:15989954
- CFAP52 (cilia and flagella associated protein 52): enables, IPI with UniProtKB:A0A286ZPL5 (part of epithelium of trachea) PMID:33139725; IPI with CFAP45 (occurs in epithelium of trachea) PMID:33139725; IPI with UniProtKB:A0A4X1T4U3 (part of epithelium of trachea) PMID:33139725; IPI with UniProtKB:F1RKB1 (part of epithelium of trachea) PMID:33139725
- ACRBP (acrosin binding protein): enables, IPI with ACR PMID:15955892; IPI with ACR PMID:8144514
- IRF3 (interferon regulatory factor 3): enables, IPI with UniProtKB:P19712-PRO_0000038050 PMID:17215286; IPI with UniProtKB:P19712-PRO_0000038050 PMID:19540847; IPI with UniProtKB:Q68871 PMID:21680532; IPI with UniProtKB:P19712-PRO_0000038050 PMID:25809915; 2 more
- SDHC (succinate dehydrogenase complex subunit C): enables, IPI with SDHD PMID:15989954

Identifier: GO:0005515
Synonyms: protein amino acid binding
Parent terms: is a binding
Child terms with annotated genes: SNARE binding (65); opsonin binding (11); complement binding (11); farnesylated protein binding (1); G-protein alpha-subunit binding (21); fibronectin binding (18); p53 binding (51); opsin binding (5); dystroglycan binding (3); signaling receptor binding (925); calmodulin binding (80); lamin binding (5); profilin binding (6); beta-catenin binding (79); cytoskeletal protein binding (725); transcription factor binding (382); Wnt-protein binding (29); growth factor binding (91); enzyme binding (1391); protein domain specific binding (367); cytokine binding (118); clathrin binding (33); cyclin binding (24); hemoglobin binding (8); GTP-dependent protein binding (12); beta-2-microglobulin binding (2); heat shock protein binding (93); translation initiation factor binding (22); G-protein beta-subunit binding (21); G-protein gamma-subunit binding (1); ubiquitin-like protein binding (87); GTPase activating protein binding (7); apolipoprotein binding (10); very-low-density lipoprotein particle binding (3); inhibin binding (2); nodal binding (3); co-receptor binding (11); histone binding (124); identical protein binding (1351); laminin binding (16); proteoglycan binding (23); angiostatin binding (2); phosphatidylinositol 3-kinase binding (20); insulin binding (2); insulin receptor substrate binding (7); transmembrane transporter binding (84); S100 protein binding (14); alpha-catenin binding (8); gamma-catenin binding (9); dynein light chain binding (7); dynein heavy chain binding (12); dynein intermediate chain binding (31); TRAIL binding (2); SMAD binding (50); virion binding (4); TAP binding (2); protein dimerization activity (758); calcium-dependent protein binding (51); cell adhesion molecule binding (239); protein kinase A binding (42)
